# PMC7910580-41467 2021 21715 MOESM3 ESM.xlsx-DUBs screen-Supplementary Data 1 Results Of DUB shRNA Screen ZUP1

Organism: Homo sapiens
Source: Enrichr library Rummagene transcription factors
Set type: gene sets mined from supplementary tables of open-access papers
Resource: https://rummagene.com/

Genes (115):
USP17L19, USP17L4, USP36, PAN2, USP37, USP5, ZRANB1, COPS5, USP43, USP17L8, USP17L29, USP17L22, OTUD6A, SENP5, USP54, USP4, USP17L1, OTUD6B, USP7, SENP3, USP1, USP50, USP25, USP19, TAF1D,
USP17L12, USP31, USP17L26, USP30, USP33, VCPIP1, USP48, USP9X, USP35, USP39, USP20, OTUD4, USP22, OTUD7A, OTUD5, UCHL3, USP34, USP12, PARP11, USP17L10, USP6, OTUB2, USP17L3, USP46, USP14,
USP38, USP17L30, USP17L6P, USP17L20, USP51, USP17L24, USP16, CYLD, USPL1, USP17L28, USP13, USP17L7, SENP2, UCHL1, SENP6, BAP1, PSMD14, USP15, ATXN3, USP45, EIF3F, USP17L13, USP41P, USP47, UCHL5,
USP8, USP2, USP3, USP21, USP32, BRCC3, USP18, SENP1, STAMBP, EIF3H, USP17L27, USP11, USP17L2, PRPF8, USP42, USP26, USP17L18, USP53, TNFAIP3, USP44, USP17L17, USP28, USP24, USP17L15, BRAP,
USP9Y, OTUD7B, USP17L21, STAMBPL1, USP40, COPS6, USP29, USP49, USP17L25, JOSD1, USP17L11, USP10, USP17L5, PSMD7, OTUB1

Study: PMC7910580
